# TBX22 (T-box transcription factor 22)

Organism: Homo sapiens
Source: ChEA3 tissue library, hematopoietic
Content: genes co-expressed with the factor in samples of this tissue

Co-expressed genes (300):
MIOXP1, RP11-284L19.1, CHCHD3P2, CTA-444M12.3, MTCO3P41, MTCO1P56, RP11-715G15.2, RP11-529A4.5, AC068135.1, XX-FW81066F1.2, GOLGA2P1, AC098592.7, PRDX4P1, RP11-22C11.1, RP11-240G22.1, OR5H14, MTCO3P45, RP11-577N1.2, CCDC34P1, RP11-351E7.2, SPDYE5, PPARGC1A, FOXN1, RP11-227H4.1, NMBR,
GPR19, SLC19A3, RP11-195C7.3, RP11-124L9.1, TUBB4BP6, RP11-407A16.8, IFIT6P, CTD-2355J17.2, SSTR4, RP11-30K9.7, CTD-2014N11.2, TMEM207, XXBAC-BPG13B8.11, OR4C2P, SATL1, TOGARAM1, AP000889.2, GS1-54N10.1, OR10J8P, SPDYE16, EVI5, MRPS16P1, STEEP1, NUDT4, TRIM60P11Y,
CYS1, HNRNPA1P24, ADAMTS19, MVP, SLC9A6, USP44, RGS5, NRCAM, PHYHIPL, ELAVL4, HAND2, ACTL9, RP11-415D17.1, NEBL, MARCHF11, MYCN, STMN2, PHOX2A, FAM163B, NLRP13, MAB21L1, CHRM2, CH17-140K24.5, TBX3, HMX1,
HRH3, DDC, NEFL, TAGLN3, CNTFR, CPLX2, EOLA1, MAP2, MTUS1, FAM167A, SNAP91, TRIM67, CLVS2, SLC18A3, SHC3, GAP43, MAB21L2, KRTAP16-1, PLD5, TRDN, VIP, TMEFF1, L1CAM, TLX2, ADAMTSL1,
TH, PHOX2B, TFAP2B, SNX18P24, NEFM, INA, HOXC5, PRPH, RP11-438N5.4, SCG2, LGR5, GPR50, FAM90A9, PCDHB4, PCDHA8, SYNPO2, PHF21B, RP3-508D13.1, DGKI, KIF5C, HS3ST1, ADAMTS9, ODAM, NSG2, MEX3A,
CHGA, NMNAT2, ST8SIA2, MMD2, GNAO1, RP11-492I2.1, TPBGL, PTN, CDK5R2, PCDHB6, TSHZ2, SYN2, TRAV39, CHST8, PLPPR5, TMEM178B, EVPL, RP11-241F15.9, UNC5B, CELF3, TBX2, CTD-2272G21.2, PRSS12, PCDHA12, DPYSL4,
FABP6, GRIA2, CSMD2, TRMU, SCRT2, SLITRK6, INSM2, IGSF9B, TUB, PRELID3BP8, RP11-415I12.2, HOXC8, GRM8, DOK4, IL21, HOXD4, FAIM2, SRRM3, SFRP1, NKAIN1, GTF2IP13, CNN2P3, SCGN, SNAP25, KIF26B,
CHST9, CNTN2, HOXC4, CACNG7, PRAP1, KIF21A, RIMBP2, EYA4, HOXD9, AC009336.19, VGF, RIMS4, PCDHA11, ANK2, INSRR, PDZD4, KIAA0408, RTL5, AC009014.3, DQX1, SUMF1, MAP1B, NACAD, TCEAL7, CEND1,
TPH2, ASCL1, SCRT1, SLC6A15, GAL3ST3, PLPPR4, UCHL1, RBFOX2, UNC5A, CCND1, IGFBPL1, MARK1, RP11-368M16.5, MLLT11, TUBB2B, KLHL13, ASB10, XKR7, PFN2, UNC5C, CHRNB2, CBLN1, NES, RP11-953B20.2, MYRFL,
OR10J3, RP11-656G20.1, CP, FAM110D, CCDC28A-AS1, C14orf132, DCX, AC098826.5, RP11-434D2.9, FEV, KCNC1, KANK3, ATP1A3, TBX20, LRRTM1, SYT4, RET, TWIST1, TANC2, PCDHAC2, ADAM23, PCDHA2, OR5AO1P, DKK1, OLFM2,
RASL11B, TMEM198, HPRT1P3, B4GALNT1, AC079355.1, JPH4, EML5, BTG4, TMEM151B, HOXD8, VAX2, CRABP2, GRIN1, CYP2C9, CRMP1, RAI2, FAM222A, SPATS1, AC015922.5, DAAM2, PRAMEF11, LRRC4B, SPATA31D2P, AC008072.1, DAW1,
GREM1, SRRM4, HOXD3, PDIA2, KCNJ8, PRIMA1, MACROH2A2, ACTL6B, ZNF571, ISL1, LDHC, GULP1, FERMT2, PKNOX1, DPT, HR, GATA3, SCG5, GPRIN1, COL22A1, ERICH5, RP11-359E7.3, SLC46A1, CACNG4, SYNPR
